Usher syndrome type 3A
Xenopus laevis, Alliance of Genome Resources disease annotations

An Usher syndrome type 3 that has material basis in homozygous or compound heterozygous mutation in the CLRN1 gene on chromosome 3q25.

Identifier: DOID:0110841
Synonyms: USH3A; Usher syndrome type IIIA
Parent terms: is a Usher syndrome type 3
Evidence codes: IEA electronic annotation

Associated genes (2):
- clrn1.S (clarin 1 S homeolog): implicated via orthology, IEA based on CLRN1 (Hsa)
- clrn1.L (clarin 1 L homeolog): implicated via orthology, IEA based on CLRN1 (Hsa)
